# Deformed sella turcica

Organism: Homo sapiens
Source: Human Phenotype Ontology gene annotations

Genes with this phenotype in their diseases (1):
- DYM (dymeclin): Dyggve-Melchior-Clausen disease (OMIM:223800); Smith-McCort dysplasia 1 (OMIM:607326)

Further genes annotated to more specific terms (19):
- SUFU (SUFU negative regulator of hedgehog signaling)
- GNPTAB (N-acetylglucosamine-1-phosphate transferase subunits alpha and beta)
- OBSL1 (obscurin like cytoskeletal adaptor 1)
- RMRP (RNA component of mitochondrial RNA processing endoribonuclease)
- POP1 (POP1 ribonuclease P/MRP subunit)
- ADAMTSL2 (ADAMTS like 2)
- VPS33A (VPS33A core subunit of CORVET and HOPS complexes)
- PTCH1 (patched 1)
- FLNA (filamin A)
- PLOD3 (procollagen-lysine,2-oxoglutarate 5-dioxygenase 3)
- IDUA (alpha-L-iduronidase)
- MTX2 (metaxin 2)
- ALDH18A1 (aldehyde dehydrogenase 18 family member A1)
- GUSB (glucuronidase beta)
- TRIM37 (tripartite motif containing 37)
- MAF (MAF bZIP transcription factor)
- NOTCH2 (notch receptor 2)
- PTCH2 (patched 2)
- SLC17A5 (solute carrier family 17 member 5)

Identifier: HP:0002681
Synonyms: Abnormal shape of hypophysial fossa; Abnormal shape of pituitary fossa; Abnormal shape of sella turcica; Deformity of hypophysial fossa; Deformity of pituitary fossa; Malformation of hypophysial fossa
Parent terms: is a Abnormal sella turcica morphology
Child terms with annotated genes: J-shaped sella turcica (13); Bridged sella turcica (3); Elongated sella turcica (1); Flat sella turcica (2)
